Pathway: glycine N-methyltransferase deficiency pathway
Species: Rattus norvegicus
Database: Rat Genome Database Pathway Ontology annotations
Description: A condition due to defects in glycine N-methyltransferase (GNMT). As a component of methionine, homocysteine and folate metabolism among others, the defective enzyme potentially disrupts many metabolic pathways.
Identifier: PW:0002299
Synonyms: hypermethioninemia due to glycine N-methyltransferase deficiency pathway; hypermethioninemia due to GNMT deficiency pathway
Parent terms: is a inborn error of amino acid metabolism pathway
Evidence codes: ISO sequence orthology

Genes annotated directly: ISO from SMPDB (19):
Ahcy, Amd1, Bhmt, Cbs, Chdh, Cth, Dnmt1, Il4i1, Mars1, Mat2a, Mat2b, Msrb2, Msrb3, Mtap, Mtfmt, Mthfr, Mtr, Shmt1, Srm
